CD200R1 (Homo sapiens): relations recorded in MSigDB transcription factor motif sets

CD200R1 has its expression controlled by CEBPA; ETS2; IRF1; MAFG; NFE2L1; SPI1; STAT4; STAT6.